# positive regulation of collateral sprouting of injured axon

Organism: Rattus norvegicus
Source: Gene Ontology annotations
Aspect: biological process
Evidence codes: IDA direct assay; ISO sequence orthology

Any process that activates, maintains or increases the rate of collateral sprouting of an injured axon.

Genes annotated directly (2):
- Rtn4 (reticulon 4): acts upstream of or within, ISO
- Lrp1 (LDL receptor related protein 1): involved in, IDA PMID:23867460

Identifier: GO:0048694
Synonyms: up regulation of collateral sprouting of injured axon; up-regulation of collateral sprouting of injured axon; upregulation of collateral sprouting of injured axon
Parent terms: is a positive regulation of collateral sprouting; is a positive regulation of sprouting of injured axon; is a regulation of collateral sprouting of injured axon
Regulates: positively regulates collateral sprouting of injured axon
